# telomere tethering at nuclear periphery

Organism: Candida albicans SC5314
Source: Gene Ontology annotations
Aspect: biological process
Evidence codes: IBA biological aspect of ancestor

The process in which a telomere is maintained in a specific location at the nuclear periphery.

Genes annotated directly: involved in, IBA (4):
CAALFM_C306440WA, CAALFM_C405180CA, NUP159, NUP60

Identifier: GO:0034398
Parent terms: is a telomere localization
